Organism: Mus musculus
Source: Mouse Genome Informatics, Mammalian Phenotype annotations of single-gene genotypes

Genes whose perturbation gives this phenotype (8):
- Ambp (alpha 1 microglobulin/bikunin precursor): Ambp<tm1Miya>/Ambp<tm1Miya> PMID:11243855
- Efna5 (ephrin A5): Efna5<tm1Ddmo>/Efna5<tm1Ddmo> PMID:26672804
- Esr2 (estrogen receptor 2 (beta)): Esr2<tm1Unc>/Esr2<tm1Unc> PMID:9861029
- Nos3 (nitric oxide synthase 3, endothelial cell): Nos3<tm1Weo>/Nos3<tm1Weo> PMID:10785232; Nos3<tm1Plh>/Nos3<tm1Plh> PMID:10534440
- Nr1h3 (nuclear receptor subfamily 1, group H, member 3): Nr1h3<tm1Djm>/Nr1h3<tm1Djm> PMID:19325005
- Nrip1 (nuclear receptor interacting protein 1): Nrip1<tm1Mpk>/Nrip1<tm1Mpk> PMID:11100122; Nrip1<tm1Mpk>/Nrip1<+> PMID:11100122
- Taf4b (TATA-box binding protein associated factor 4b): Taf4b<tm1Rtj>/Taf4b<tm1Rtj> PMID:11557891
- Trp73 (transformation related protein 73): Trp73<tm1Mak>/Trp73<tm1Mak> PMID:18805989

Further genes annotated to more specific terms (53):
- Abhd2 (abhydrolase domain containing 2)
- Prkaa1 (protein kinase, AMP-activated, alpha 1 catalytic subunit)
- Pappa (pregnancy-associated plasma protein A)
- Lsm14b (LSM family member 14B)
- Mst1r (macrophage stimulating 1 receptor (c-met-related tyrosine kinase))
- Arhgdia (Rho GDP dissociation inhibitor alpha)
- Bmi1 (Bmi1 proto-oncogene, polycomb ring finger)
- Pde4d (phosphodiesterase 4D, cAMP specific)
- Fkbp4 (FK506 binding protein 4)
- Cyp19a1 (cytochrome P450, family 19, subfamily a, polypeptide 1)
- Ptx3 (pentraxin related gene)
- Inha (inhibin alpha)
- Cebpb (CCAAT/enhancer binding protein beta)
- Eef2k (eukaryotic elongation factor-2 kinase)
- Tnfaip6 (tumor necrosis factor alpha induced protein 6)
- Gata4 (GATA binding protein 4)
- Nhlh2 (nescient helix loop helix 2)
- Agt (angiotensinogen)
- Rnf111 (ring finger protein 111)
- Bmp15 (bone morphogenetic protein 15)
- Nr2c2 (nuclear receptor subfamily 2, group C, member 2)
- Oas1d (2'-5' oligoadenylate synthetase 1D)
- Fancl (Fanconi anemia, complementation group L)
- Zp2 (zona pellucida glycoprotein 2)
- Aqp8 (aquaporin 8)
- Ubb (ubiquitin B)
- Irs2 (insulin receptor substrate 2)
- Pgr (progesterone receptor)
- Aqp4 (aquaporin 4)
- Tmco1 (transmembrane and coiled-coil domains 1)
- Npc1 (NPC intracellular cholesterol transporter 1)
- Cpeb3 (cytoplasmic polyadenylation element binding protein 3)
- Ybx2 (Y box protein 2)
- Nos1 (nitric oxide synthase 1, neuronal)
- Wt1 (WT1 transcription factor)
- Nr5a1 (nuclear receptor subfamily 5, group A, member 1)
- Edn2 (endothelin 2)
- Ncoa3 (nuclear receptor coactivator 3)
- Il33 (interleukin 33)
- Ahr (aryl-hydrocarbon receptor)
- Tbpl2 (TATA box binding protein like 2)
- Gja1 (gap junction protein, alpha 1)
- Esr1 (estrogen receptor 1 (alpha))
- Ptger2 (prostaglandin E receptor 2 (subtype EP2))
- Crybb2 (crystallin, beta B2)
- Olfm1 (olfactomedin 1)
- Ptgs2 (prostaglandin-endoperoxide synthase 2)
- Sh2b1 (SH2B adaptor protein 1)
- Gpr149 (G protein-coupled receptor 149)
- Ggt1 (gamma-glutamyltransferase 1)
- Tshr (thyroid stimulating hormone receptor)
- Zp3 (zona pellucida glycoprotein 3)
- Ddr2 (discoidin domain receptor family, member 2)

Phenotype: abnormal superovulation
altered ability of a female to be induced to ovulate an expected number of ova after treatment with specific gonadotrophic hormones
Identifier: MP:0009648
Parent terms: is a abnormal ovulation
Child terms with annotated genes: decreased superovulation rate (44); increased superovulation rate (5); failure of superovulation (14)
